RAB5A
Homo sapiens, Harmonizome dataset NURSA Protein-Protein Interactions

RAB5A, member RAS oncogene family.  (NCBI Entrez Gene Database, 5868)

Link: http://www.ncbi.nlm.nih.gov/gene/5868
Set type: interacting protein
Association: protein-protein associations by co-occurrence of proteins in complexes recovered using IP-MS
Measurement: protein complex by immuno-precipitation followed by mass spectrometry

Genes (7):
H2BC3 IRAG2 ARHGEF25 DIO1 APC2 KCNQ2 EEF1B2
